Organism: Homo sapiens
Source: Enrichr library Rummagene signatures
Set type: gene sets mined from supplementary tables of open-access papers
Resource: https://rummagene.com/

Labelled up (83):
CPZ, PLPP2, TPRN, RASD1, IFI30, NR4A1, CADM4, NDRG4, RELT, STXBP2, CDKN1A, BRSK1, DNAJA4, RBM38, CYGB, DMKN, MCAM, CXCL1, CNN1, DES, VSIR, MKNK2, IL11, ARC, DPF1,
ISYNA1, CXCL5, HSPB8, WNT11, GATA2, CBX4, IER5L, AQP3, TUBA4A, NOL4L, HSPA2, TUBB2B, C3, SIGIRR, FGFR3, CXCL2, RBP4, IFITM10, SOX8, DLK1, PGF, DUSP1, ATP2A3, HSPA1B, SNAI1,
MAPK8IP1, IGFBP3, TMEM52, MAFB, MARCKSL1, EPHA2, OLFM1, CCL7, TM4SF1, CXCL3, FOSB, IGF2, HTRA3, CDH24, SLC29A4, LFNG, CXCL6, CRIP1, CKB, TUBB4A, RRAD, LAPTM5, DUSP2, SLC12A7, EEF1A2,
CDKN1C, NINJ1, ATP1A3, HSPA1A, BMP2, DEPP1, DNAJB1, OSGIN1

Gene list: PMC4904359-12915 2016 267 MOESM12 ESM.xlsx-DPRX UP-All Significantly Up Regulated Genes Determined By DESeq2 Fold Change Greater Than 1 25 Going Up To An FPKM Of At Least 2
Study: PMC4904359
